HSP104
Saccharomyces cerevisiae, YeastEnrichr library PPI Hubs BioGRID 2018

Set type: interaction partners of the named gene

Genes (414):
URA2, RRP5, TCB3, SGT2, PYC2, KRS1, CPR6, YHR020W, BEM2, SEC53, RVB1, DCS1, BLM10, TIF4631, PMR1, UGP1, AHP1, THO2, CIT2, MCK1, AIM4, NMD5, PUB1, OAC1, NIC96,
PHO84, SPO24, ARB1, HIS5, EBP2, RPN1, YCP4, PIM1, TCP1, MCM4, RNQ1, PDR16, COX19, SPT5, NCP1, DCP1, HSP42, VPS13, NTA1, TRP2, UBA1, PMT2, YMR045C, APE4, CHC1,
RPL21A, PDA1, ELO3, RPO21, ERG2, GGA2, CRM1, PRT1, GAS1, EMP47, HRD1, SAC6, SPF1, GSP1, YPT31, ARP2, GRS1, CCR4, RPN11, PGM1, TOM70, REV3, SUP35, HYP2, RVB2,
BCY1, PHO81, EMP70, URE2, ORM1, TIF6, OXP1, SPT6, NUP170, KAP95, EHT1, RFC4, VAS1, VMA4, MAE1, ESA1, GEA2, RPN10, ACC1, FRS1, ERG1, GET4, CTR9, YKR018C, SLC1,
CCT3, NUP192, ABP1, TMA108, SEC31, THS1, TIF34, HEM15, RET3, ERP1, SEC27, TIF5, SEA4, SHE10, VPS4, STE24, UBA4, DNM1, TRM1, BFR1, RIO2, CLU1, VPS1, SEC63, CBR1,
ALO1, RBG2, SGF73, TPD3, SSA1, CCT2, TRP5, CDC19, HSP104, SSC1, NUP116, NUP57, ECM33, GCD7, NOG1, RVS167, TOM1, MHF2, NEW1, HSP31, URN1, RPN5, MIS1, CHA1, ERG9,
PRS1, NAP1, RSP5, YIP3, NAB2, RTN1, NIP1, FET3, ALA1, RPN3, PGI1, SEC61, RPS25B, SRP1, ESS1, SPA2, DBP6, GUA1, UBP8, COG6, VTC4, VPH1, HOM2, TCB1, CDC60,
FKS1, GNP1, AAP1, SCP160, ERG26, GSF2, HSP26, RFC3, YBT1, ENP1, USO1, NOP7, BMH1, RPT4, MOB1, ARO4, DPL1, VPS21, RPS31, FUN12, QCR2, VID27, CHP1, MIR1, GAS3,
CSE1, RNR2, UBC, PDR5, RPT5, SAC1, GCN5, RSC2, GPD2, HTT, GPH1, RPL35A, CNS1, PRS3, NUM1, EGH1, LSB3, LEU4, SEH1, YLR410W-A, GCN20, PUF3, GPM1, RPS0B, CCT4,
ERG11, RNR4, RPT6, GCD11, MYO1, VTC3, PRP43, NOG2, PLN1, VAC8, RPN9, GYP5, RFA3, FPY1, UTP10, YHB1, PDI1, CCT7, DHH1, CDC53, CSE4, GET3, LYS4, STI1, VMA6,
HOG1, YDJ1, DBP5, SUA7, UFD2, YDR341C, YPK1, MSC1, KIN2, KAP104, SIS1, REA1, ARC1, OLE1, RPA135, HGH1, CDC10, SEC23, ECM29, AHA1, SRB5, PRX1, VIP1, PDB1, HSPA4,
TAF6, TPS1, ERG13, RPL38, ARF2, ARD1, SEC13, RNA1, RPC40, ECM2, SXM1, SND3, NMD3, SPT16, RSC3, RVS161, ARL1, RPP2A, RHO3, LSP1, NOP1, YIM1, SRO9, ILV6, YJR029W,
HXK1, HHF1, MYO2, CCT8, WHI3, NOP56, DPM1, NPL6, NUP133, CDC73, SLA2, LYS21, RPG1, RSC8, YKT6, ZUO1, ASP1, PGA3, SKP1, VMA5, RPB2, EFB1, GCS1, TUB3, MMS22,
KRE2, SAN1, KTR1, BNI1, PIL1, RPN2, SEC7, FPR1, SEC4, SEC26, ALD4, ALD6, TSL1, BTN2, CDC39, RPD3, LAT1, ARO8, ACS2, NPA3, SEC21, GPD1, SCS2, GVP36, YHM2,
PIN4, UTP9, SUI2, CCT5, CSR1, LAM6, CBF5, SSB1, VTC2, CDC34, NSR1, DBP2, ARO10, HRR25, SEC18, MDY2, GLK1, DLD3, ACT1, MES1, RPT2, PMP1, SBP1, CPR7, EMP24,
MRA1, SSB2, MCM6, SRP54, FPR4, URB1, GLT1, EMW1, SRV2, KTR3, SEC16, HAS1, TRX2, COP1, RPT1, GUS1, RPA190, YET3, OSH2, SAM50, PMT1, RLI1, YNR021W, PRS5, MRH1,
SSM4, CDC28, AYR1, NUP157, FCY1, YLR410W-B, STH1, RPN7, RPT3, MKT1, RPL36B, RIX7, ADE12, DPS1
